Set: Control of immune tolerance by vasoactive intestinal peptide
Species: Homo sapiens
Database: Harmonizome dataset WikiPathways Pathways 2024
Link: https://www.wikipathways.org/pathways/WP4484.html
Set type: pathway
Association: protein-pathway associations from curated pathways
Measurement: association by literature curation

Genes (13):
- CD28 (CD28 molecule)
- CD80 (CD80 molecule)
- CD86 (CD86 molecule)
- CTLA4 (cytotoxic T-lymphocyte associated protein 4)
- FAS (Fas cell surface death receptor)
- IFNG (interferon gamma)
- IL10 (interleukin 10)
- IL12A (interleukin 12A)
- IL2 (interleukin 2)
- IL4 (interleukin 4)
- IL5 (interleukin 5)
- TGFB1 (transforming growth factor beta 1)
- VIP (vasoactive intestinal peptide)
